mucositis
Rattus norvegicus, Alliance of Genome Resources disease annotations

A gastrointestinal system disease that is characterized by painful inflammation and ulceration of the mucous membranes lining the digestive tract.

Identifier: DOID:0080178
Synonyms: mucositides
Parent terms: is a gastroenteritis; is a mouth disease
Evidence codes: IDA direct assay; IEA electronic annotation; IEP expression pattern; IMP mutant phenotype

Associated genes (9):
- Ulk1 (unc-51 like autophagy activating kinase 1): implicated, IDA PMID:25732242
- Pcna (proliferating cell nuclear antigen): marker, IEP PMID:21080177
- Elane (elastase, neutrophil expressed): implicated, IMP PMID:9823937
- Il1b (interleukin 1 beta): implicated, IDA PMID:22984629
- Gstt1 (glutathione S-transferase theta 1): implicated via orthology, IEA based on GSTT1 (Hsa)
- Muc2 (mucin 2, oligomeric mucus/gel-forming): marker, IEP PMID:18998135
- Mki67 (marker of proliferation Ki-67): marker, IEP PMID:21846355
- Muc4 (mucin 4, cell surface associated): marker, IEP PMID:18998135
- Nos2 (nitric oxide synthase 2): marker, IEP PMID:21846355
